Organism: Homo sapiens
Source: Enrichr library ARCHS4 IDG Coexp
Set type: genes whose expression correlates most with the named gene across public RNA-seq samples
Resource: http://amp.pharm.mssm.edu/archs4

Genes (299):
ASB4, ISCA1P1, ATP9B, CDK20, PTMA, FRG2C, IL23R, SKINT1L, ANKRD36BP2, ACOXL, ZIM2, MCF2L2, RANBP9, TMEM182, FAM47E, LATS2, CCDC125, RP11-574M7.1, GADL1, PTCD2, WTIP, RPS3AP24, TMEM212, CYP46A1, RP11-81H14.3,
MRPS14, NEDD4, TOGARAM2, STK33, FSIP2, AHSP, RP11-44D5.1, NSUN3, FRMD1, CTD-2325K12.1, TRMT10B, ODF2L, SMIM15, LDAH, AC007875.2, CFAP69, RP11-260N14.1, SULT1B1, CMSS1, PCDH20, RP11-74M13.4, NFX1, RP11-481K16.2, LRRC36, SUSD4,
CCT7P1, RP11-308D16.2, KCNV1, RP11-47I22.4, NLGN2, MARVELD3, WDPCP, LDHAL6CP, ASTN2, CHPT1, SPATA6L, FRK, SNRPF, MYLK3, RP11-477G18.2, CHCHD2P2, CTD-2014N11.1, EFCAB6, MTRFR, RP11-486M3.3, INO80C, PAAF1, SUMF1, CCDC144A, OR7E94P,
RP11-455G16.1, DPP10, HSPE1, STMP1, CLN5, CDC42SE2, TMA7, CFAP92, DMBT1L1, RP11-1O7.1, TCAF2, GTF2H2, PCCA, FAM228B, AC129778.2, NDUFA2, GTF2IRD2P1, MT-ATP8, RP11-56M3.1, KIR3DX1, HBQ1, EPPIN, ZNF37A, AGBL4, SRD5A1,
TEX9, TCF7L1, TRAPPC3L, PSMC6, STRCP1, AGAP4, AC009299.4, SMIM2, SMIM8, LRRC4C, PCM1, KIF6, NXNL2, RP11-484L7.2, FBXL2, PKD1L2, PLCH1, SLC14A1, TPH2, SST, COX6B1P4, CCDC40, CKS2, HTN1, DYNC2I1,
RUNX2, KCTD9P4, SLC30A8, RBM25, SLC14A2, RP11-157L3.11, XRCC2, RIPPLY3, DDX25, OR11A1, RP1-274L7.4, GNAI1, BLOC1S6, MDFIC, AL023806.1, ATP10B, CROCCP4, ZNF681, SNTG1, FRG1HP, BACH1, AP005901.1, PCDHA4, C4orf36, ERVMER34-1,
RPL39L, ZNF37BP, TSPAN10, RP11-810D13.1, YAF2, ASB3, PPIAL4G, C2orf81, RP11-835E18.4, KLF14, PCDH17, RP11-705C15.2, SACM1L, REXO1L1P, FAM241A, UTP14C, ZNF471, ASMT, GLB1L3, ACTR3P2, C6orf136, NDUFA6, ANKRD20A7P, PSMB3P2, SLFN12L,
NPM1P17, AC008072.1, GUSBP5, RP1-313L4.4, STAMBPL1, ABC13-47656900H15.1, PCSK1, DAOA, ZNF670-ZNF695, CYB5D1, PATE4, GNRHR2, GOT2P3, DUSP11, TRMT61B, USP32P1, OR4A14P, HBD, INTU, UBLCP1, IFIT1B, VDAC1P6, ROCK1P1, PSMD12P1, ACSL6,
POTEC, GATD1, LRRC8C, TSLIG3C, HINT1, ARL10, ELOC, ABCA9, ACOT11, SEM1, FER, KCNJ5, SLC25A14P1, BAZ2B, ABCC8, PCYT1B, DELEC1, KYNU, TMC2, RP11-248C1.3, ABCC9, PDCL3P3, LRP2BP, ANAPC16, MRPS21,
ZDHHC15, SLC16A7, GSTO2, CHRNA7, CHD9, ATP5MF, RP11-574F21.3, PCSK5, CHIAP2, ZC3H11D, USP46, ADAM32, CYB5R5, TRIM22, LY6G6D, NOPCHAP1, RAB2B, CSNK1A1P1, RPAP2, CCDC169, RP11-160A9.3, ZNF280D, RP11-466F5.6, FBXW7, RP11-536C10.3,
CA1, GFOD2, SPTLC3, IGFL4, CYCSP35, RP11-749H20.3, PDE6C, EPB41L4A, WTAPP1, AC136352.3, ASB18, ATXN3, OLA1P3, SHC4, CAPS2, ZNF579, PRR23C, HSP90B2P, SHISA9, ERVW-1, HNRNPKP3, ZNF519, ADAMTSL3, ZBTB8B, SLC30A9,
AC005776.1, KLRF2, PRSS55, CCDC122, RP11-37J13.1, KCNE4, ZBTB35, HBM, MTND5P19, GHSR, AKR1B15, AMN1, FBXO15, RP5-1000K24.2, MIPOL1, RP11-153M7.3, KB-1396H2.2, RP11-526A4.1, DYNAP, TRIM13, DHRS3, AP002962.1, TPT1P10, HPS1

Gene list: ADGRG4 IDG GPCR ARCHS4 coexpression
